Organism: Caenorhabditis elegans
Source: WormEnrichr library Coexpression Predicted GO Biological Process 2018
Set type: genes predicted for the term from their co-expression with genes already linked to it

Genes (49):
- swsn-2.2 (SWI/SNF chromatin-remodeling accessory subunit 2)
- icp-1 (Inner centromere protein ARK-binding domain-containing protein)
- lin-35 (Retinoblastoma-like protein homolog lin-35)
- ctf-4 (WDHD1/CFT4 second beta-propeller domain-containing protein)
- mcm-4 (DNA replication licensing factor mcm-4)
- fzy-1 (WD repeat-containing protein fzy-1)
- pig-1 (Maternal embryonic leucine zipper kinase)
- crn-1 (Flap endonuclease 1)
- efl-1 (E2F/DP family winged-helix DNA-binding domain-containing protein)
- isw-1 (Chromatin-remodeling complex ATPase chain isw-1)
- eri-5 (Protein kinase domain-containing protein;Tudor domain-containing protein)
- plk-1 (Serine/threonine-protein kinase plk-1)
- sut-6 (FHA domain-containing protein)
- mcm-10 (Protein MCM10 homolog)
- lin-54 (CRC domain-containing protein;Protein lin-54)
- act-2 (Actin-2)
- npp-10 (Nuclear pore complex protein Nup98)
- rad-51 (DNA repair protein RAD51 homolog)
- scc-1 (Sister chromatid cohesion protein 1)
- pold-1 (DNA polymerase delta catalytic subunit)
- ari-1.4 (Ariadne domain-containing protein;RBR-type E3 ubiquitin transferase)
- lin-53 (putative histone-binding protein lin-53)
- dsh-2 (DiSHevelled related)
- sun-1 (Sun domain-containing protein 1)
- rnr-1 (Ribonucleoside-diphosphate reductase large subunit)
- knl-1 (Outer kinetochore KNL1 complex subunit knl-1)
- kle-2 (Condensin-2 complex subunit kle-2)
- mcm-7 (DNA replication licensing factor MCM7)
- cdk-1 (Cyclin-dependent kinase 1)
- ani-1 (Anillin-like protein 1)
- hsr-9 (Protein hsr-9)
- lex-1 (Tat-binding homolog 7)
- tba-1 (Tubulin alpha chain)
- pri-1 (DNA primase small subunit)
- bub-3 (Mitotic checkpoint protein bub-3)
- zipt-2.4 (Zinc transporter ZIP3)
- T19H12.2 (Acidic leucine-rich nuclear phosphoprotein 32-related protein 2)
- zen-4 (Kinesin-like protein)
- ung-1 (Uracil-DNA glycosylase)
- gld-3 (Defective in germ line development protein 3)
- cyb-1 (G2/mitotic-specific cyclin-B1)
- nasp-2 (Tetratricopeptide SHNi-TPR domain-containing protein)
- cyk-4 (Rac GTPase-activating protein 1)
- dscc-1 (Sister chromatid cohesion protein DCC1)
- wee-1.3 (Membrane-associated tyrosine- and threonine-specific cdc2-inhibitory kinase wee-1.3)
- pcn-1 (Proliferating cell nuclear antigen)
- him-10 (Kinetochore protein Nuf2 homolog)
- rfc-3 (Replication factor C subunit 3)
- spt-16 (FACT complex subunit spt-16)

Gene list: DNA replication checkpoint (GO:0000076)
